GO term: glucose-6-phosphate 1-epimerase activity
Species: Bos taurus
Database: Gene Ontology annotations
Description: Catalysis of the reaction: alpha-D-glucose 6-phosphate = beta-D-glucose 6-phosphate.
Identifier: GO:0047938
Synonyms: glucose-6 phosphate 1-epimerase activity
Parent terms: is a racemase and epimerase activity, acting on carbohydrates and derivatives
Aspect: molecular function
Evidence codes: IEA electronic annotation; ISS sequence or structural similarity

Genes annotated directly (1):
- GPI (glucose-6-phosphate isomerase): enables, ISS; IEA
